Organism: Homo sapiens
Source: Alliance of Genome Resources disease annotations
Evidence codes: IAGP association of genotype and phenotype; IDA direct assay; IEA electronic annotation; IEP expression pattern; IMP mutant phenotype

Associated genes (87):
- VIM (vimentin): implicated, IDA PMID:21362765
- MRPL45 (mitochondrial ribosomal protein L45): marker, IEP PMID:33381146
- WIZ (WIZ zinc finger): marker, IEP PMID:33381146
- CLU (clusterin): implicated, IDA PMID:15961700 | implicated via orthology, IEA based on Clu (Rno)
- NGF (nerve growth factor): marker, IEP PMID:11689207
- APOA1 (apolipoprotein A1): implicated, IDA PMID:18287885 | marker, IEP PMID:23078847
- JAK2 (Janus kinase 2): marker via orthology, IEA based on Jak2 (Rno)
- COL4A2 (collagen type IV alpha 2 chain): implicated, IAGP PMID:28642624
- PTGES3 (prostaglandin E synthase 3): marker, IEP PMID:14736553
- LSM4 (LSM4 homolog, U6 small nuclear RNA and mRNA degradation associated): marker, IEP PMID:33381146
- SELP (selectin P): marker via orthology, IEA based on Selp (Rno)
- PON3 (paraoxonase 3): implicated, IDA PMID:20182519
- LDLR (low density lipoprotein receptor): implicated via orthology, IEA based on Ldlr (Rno)
- AGER (advanced glycosylation end-product specific receptor): marker, IEP PMID:21906738 | marker via orthology, IEA based on Ager (Rno)
- MIR155 (microRNA 155): marker, IEP PMID:31866771
- CRP (C-reactive protein): marker, IEP PMID:18535598
- PCSK5 (proprotein convertase subtilisin/kexin type 5): marker, IEP PMID:14970114
- CD40LG (CD40 ligand): marker via orthology, IEA based on Cd40lg (Rno) | marker, IEP PMID:21817131
- CCN1 (cellular communication network factor 1): marker, IEP PMID:16774841
- NOS3 (nitric oxide synthase 3): implicated, IAGP PMID:21114134
- MMP9 (matrix metallopeptidase 9): marker, IEP PMID:16774841
- RBP4 (retinol binding protein 4): marker, IEP PMID:24956535 | marker via orthology, IEA based on Rbp4 (Rno)
- CSF1 (colony stimulating factor 1): marker, IEP PMID:16166801
- APOE (apolipoprotein E): implicated via orthology, IEA based on Apoe (Rno) | implicated, IMP PMID:7593602
- PHACTR1 (phosphatase and actin regulator 1): implicated, IAGP PMID:31200082
- PLTP (phospholipid transfer protein): marker, IEP PMID:12835223
- CASR (calcium sensing receptor): marker, IEP PMID:18852253 | marker via orthology, IEA based on Casr (Rno)
- BCL2 (BCL2 apoptosis regulator): marker via orthology, IEA based on Bcl2 (Rno)
- AGT (angiotensinogen): implicated via orthology, IEA based on Agt (Rno)
- MIR146A (microRNA 146a): marker, IEP PMID:31866771
- STAU1 (staufen double-stranded RNA binding protein 1): marker, IEP PMID:33381146
- CCND1 (cyclin D1): marker via orthology, IEA based on Ccnd1 (Rno)
- FGF21 (fibroblast growth factor 21): marker, IEP PMID:26047614; IEP PMID:23887638
- MIR223 (microRNA 223): marker, IEP PMID:26065992
- HSPA1B (heat shock protein family A (Hsp70) member 1B): implicated, IAGP PMID:15992611
- STAT3 (signal transducer and activator of transcription 3): marker via orthology, IEA based on Stat3 (Rno)
- IKZF3 (IKAROS family zinc finger 3): implicated, IAGP PMID:26603569
- MTHFR (methylenetetrahydrofolate reductase): implicated, IAGP PMID:17899317
- CAV1 (caveolin 1): marker via orthology, IEA based on Cav1 (Rno)
- ADD1 (adducin 1): implicated, IAGP PMID:17082469
- HSPA1A (heat shock protein family A (Hsp70) member 1A): marker, IEP PMID:20490736; IEP PMID:22328194 | implicated, IAGP PMID:22328194
- NGFR (nerve growth factor receptor): marker, IEP PMID:11689207
- MIR21 (microRNA 21): marker, IEP PMID:31866771
- CARMN (cardiac mesoderm enhancer-associated non-coding RNA): marker, IEP PMID:34289702
- SIRT1 (sirtuin 1): marker, IEP PMID:23224247 | marker via orthology, IEA based on Sirt1 (Rno)
- PTGIS (prostaglandin I2 synthase): marker, IEP PMID:22112851
- HP (haptoglobin): marker via orthology, IEA based on Hp (Rno)
- UBR1 (ubiquitin protein ligase E3 component n-recognin 1): marker, IEP PMID:33381146
- HPR (haptoglobin-related protein): marker via orthology, IEA based on Hp (Rno)
- FCGR2A (Fc gamma receptor IIa): implicated, IAGP PMID:19490059
- FAS (Fas cell surface death receptor): marker via orthology, IEA based on Fas (Rno)
- PECAM1 (platelet and endothelial cell adhesion molecule 1): marker, IEP PMID:21960570
- HRG (histidine rich glycoprotein): marker, IEP PMID:16774841
- MMP1 (matrix metallopeptidase 1): implicated, IMP PMID:11375412
- ITLN1 (intelectin 1): marker, IEP PMID:24956535
- GRN (granulin precursor): marker, IEP PMID:19321167
- F2 (coagulation factor II, thrombin): implicated via orthology, IEA based on F2 (Rno)
- FTO (FTO alpha-ketoglutarate dependent dioxygenase): implicated, IAGP PMID:36894991
- DAB2IP (DAB2 interacting protein): marker, IEP PMID:31619063
- H19 (H19 imprinted maternally expressed transcript): marker, IEP PMID:28165553; IEP PMID:33541284; IEP PMID:31054453
- NR1H3 (nuclear receptor subfamily 1 group H member 3): implicated, IAGP PMID:35907563 | marker, IEP PMID:15528463
- MMP2 (matrix metallopeptidase 2): marker via orthology, IEA based on Mmp2 (Rno)
- NPPB (natriuretic peptide B): implicated, IAGP PMID:19413180 | marker, IEP PMID:22863432
- LPA (lipoprotein(a)): marker, IEP PMID:21484527; IEP PMID:20303190
- NONO (non-POU domain containing octamer binding): marker, IEP PMID:33626912
- PLA2G7 (phospholipase A2 group VII): implicated, IAGP PMID:12590019
- PON1 (paraoxonase 1): marker, IEP PMID:21427447 | implicated, IDA PMID:20182519
- CD40 (CD40 molecule): marker via orthology, IEA based on Cd40 (Rno)
- SERGEF (secretion regulating guanine nucleotide exchange factor): marker, IEP PMID:33381146
- CD36 (CD36 molecule (CD36 blood group)): marker via orthology, IEA based on Cd36 (Rno)
- HNRNPC (heterogeneous nuclear ribonucleoprotein C): marker, IEP PMID:18508286
- GLUL (glutamate-ammonia ligase): marker, IEP PMID:35667160
- AGXT2 (alanine--glyoxylate aminotransferase 2): implicated, IAGP PMID:25620171
- ADIPOQ (adiponectin, C1Q and collagen domain containing): implicated, IMP PMID:12451000
- KMT2D (lysine methyltransferase 2D): marker, IEP PMID:26764138
- MIR140 (microRNA 140): marker, IEP PMID:32965005; IEP PMID:33495827
- UCN2 (urocortin 2): marker, IEP PMID:16026900
- GSDMB (gasdermin B): implicated, IAGP PMID:26603569
- HMGB1 (high mobility group box 1): marker via orthology, IEA based on Hmgb1 (Rno)
- GPX3 (glutathione peroxidase 3): marker, IEP PMID:32862561 | marker via orthology, IEA based on Gpx3 (Rno)
- CASP3 (caspase 3): marker via orthology, IEA based on Casp3 (Rno)
- PARP15 (poly(ADP-ribose) polymerase family member 15): marker, IEP PMID:33381146
- IL18 (interleukin 18): marker via orthology, IEA based on Il18 (Rno)
- PLAU (plasminogen activator, urokinase): marker, IEP PMID:17706748
- CPE (carboxypeptidase E): marker, IEP PMID:30305673
- ITGAM (integrin subunit alpha M): marker, IEP PMID:24716741
- PDGFD (platelet derived growth factor D): marker, IEP PMID:33381146

Further genes annotated to more specific terms (18):
ABCA1, B2M, CAPN1, EDN1, ICAM1, IL33, KALRN, MYOCD, NPY, NPY1R, NPY2R, NPY5R, P2RY12, PPBP, SELE, SERPINE1, TRPA1, VCAM1

Disease: atherosclerosis
An arteriosclerotic cardiovascular disease that is characterized by the build-up of fatty material and calcium deposition in the arterial wall resulting in partial or complete occlusion of the arterial lumen. Disease is located within the tunica intima of large and small arteries.
Identifier: DOID:1936
Synonyms: ALP; Atherogenesis; ATHEROGENIC LIPOPROTEIN PHENOTYPE; ATHS
Parent terms: is a arteriosclerotic cardiovascular disease
Child terms with annotated genes: peripheral artery disease (12); aortic atherosclerosis (11); cerebral atherosclerosis (1)
